D-serine transport (GO:0042942)
Mus musculus, miEAA, GO Annotations indirect mature

microRNAs (3):
- mmu-miR-129-5p
- mmu-miR-450b-5p
- mmu-miR-692
